Organism: Rattus norvegicus
Source: Gene Ontology annotations
Aspect: biological process
Evidence codes: IEP expression pattern; ISO sequence orthology

Genes annotated directly (9):
- Slit2 (slit guidance ligand 2): involved in, ISO
- Slit3 (slit guidance ligand 3): involved in, ISO
- Igfbp7 (insulin-like growth factor binding protein 7): involved in, IEP PMID:9886829
- Cad (carbamoyl-phosphate synthetase 2, aspartate transcarbamylase, and dihydroorotase): involved in, IEP PMID:2353918
- Tat (tyrosine aminotransferase): involved in, IEP PMID:2563299; IEP PMID:6113599
- Gkn2 (gastrokine 2): acts upstream of or within, ISO
- Tdo2 (tryptophan 2,3-dioxygenase): involved in, IEP PMID:6113599
- Tk1 (thymidine kinase 1): involved in, IEP PMID:7208144
- Nr3c1 (nuclear receptor subfamily 3, group C, member 1): acts upstream of or within, ISO

Further genes annotated to more specific terms (2):
Cyp1b1 Klf9

GO term: response to cortisol
Any process that results in a change in state or activity of a cell or an organism (in terms of movement, secretion, enzyme production, gene expression, etc.) as a result of a cortisol stimulus. Cortisol is the major natural glucocorticoid synthesized in the zona fasciculata of the adrenal cortex; it affects the metabolism of glucose, protein, and fats and has appreciable mineralocorticoid activity. It also regulates the immune system and affects many other functions.
Identifier: GO:0051414
Synonyms: response to cortisol stimulus; response to hydrocortisone stimulus
Parent terms: is a response to glucocorticoid; is a response to alcohol; is a response to ketone
Child terms with annotated genes: cellular response to cortisol stimulus (2)
